Gene list: DOR 13
Species: Homo sapiens
Database: Harmonizome dataset Klijn et al., Nat. Biotechnol., 2015 Cell Line Gene Expression Profiles
Description: cell line derived from ovary (Klijn et al., Nat. Biotechnol., 2015)
Set type: cell line
Association: gene-cell line associations by differential expression of gene across cell lines
Measurement: gene expression by RNA-seq

High expression (520):
GPR39 LYPD1 PCDHB14 SPOCK1 TXK CCNB2 KCNAB1 LTBP2 TMEM237 DPYSL3 IKBIP TCTN2 RAP1GDS1 GPX8 PRC1-AS1 GPR176 NPR2 SPAG8 CRYZL1 MGARP GPR161 DNAPTP3 ZNF426 CEP55 WDR82
MYL6 SNAPC1 PDGFC MICAL2 DLGAP5 LOX CCDC80 VCAN C6orf52 CDK17 KIRREL3 ELK4 DIXDC1 RARB PCDHB9 ITGB1 POGLUT3 PAWR ANKRD50 ZNF20 CEP170 ZNF625-ZNF20 SNX7 APPL2 ARSK
ANTXR2 TGFB1I1 FRMD4A KIAA0753 LPP ATL3 ALCAM GNG12 DOCK1 PARVA SPIN1 SIM2 AFAP1 BIRC2 SUMO3 MACIR TAGLN NEDD1 ENTPD7 TNFRSF10D ZC2HC1A FHIP2A SRGAP1 TGFB2 KIF20A
BEND7 ARSB NUBPL NTAN1 AKT3 EXTL2 PPP1R12A PGRMC2 BMPR2 CBR3 PIGK BST1 RBM7 INSRR C12orf75 FBN1 CHST14 SGO2 ADD1 CENPF KIF15 PCDHB10 SPDL1 MPZL1 SWI5
KIF11 TPM4 FOXP1 CDIPTOSP ZNF184 THSD1 PLCB4 ATF6 HIVEP1 SCLT1 TBC1D19 KIF18A GLIPR2 TSPAN5 PFDN1 NMT2 TRIM5 OTUD4 TRIM59 FRMD6 FZD6 JADE1 CORO1C CEP89 CDK14
NIPAL1 SEC31A SARNP APBB2 AVEN MAP3K7CL CTTNBP2NL RPL26L1 LOC100507156 CRIM1 FKBP7 ZNF610 FER UBTD2 FSTL1 NPHP1 HRH1 CA5B CC2D2A DBIL5P PKD2 GALNT10 PARPBP GTF2IRD2P1 BRD3OS
TPM1 SIX1 GLIPR1 LAMC1 MBNL1-AS1 PTPRB PLK2 LMO4 ALS2 DYNC1I2 PLS3 INE2 DCAF6 BBS10 ECI2 ARHGEF28 NCEH1 FGD5-AS1 BTBD10 RABL2B THSD4 NREP LOH12CR2 KIFBP BMPR1A
ACTR1A NEXN ADAM19 ZNF699 RAB3B RASA1 PRR11 REST AS3MT TIPE1 FAM171A1 ABI3BP MSL3 ASPM IFT38 IQCK BORCS7-ASMT FLJ45513 PTPN9 PRKCA ZNF621 ZNF134 SEPTIN11 FUT8 ZNF561
EFEMP2 LIMS1 SERTAD2 TRIM78P ZNF850 SGCE CEP112 PRC1 CBR3-AS1 ZFP90 ZYG11B ESYT1 KIF23 OXTR YIPF5 PTPN14 ZNF271P NAV1 RSPRY1 CMTM3 COL1A1 ARL4C CDH4 SVIL NOTCH2
DLG1 HYLS1 SEC22C C18orf54 BBS12 SEMA3C MAP4K5 UHMK1 ADAMTS7 ILK LOC100507460 ADH5 C4orf46 PCDHB13 EVI5 ZNF559 GPRC5B DNALI1 NEK11 STAG1 STK17A TUBB HBEGF CD59 TMOD1
ASB1 INIP MYL9 ZBED11 RAI14 ANKRD36BP1 TTC1 TLE4 MAP3K20 CCDC34 MSANTD3 UAP1 SUSD5 FKTN FEZ1 HNRNPC ARL3 TNFSF12 RASSF8 CCN1 CSNK1G1 LRP12 PIERCE2 PTPRJ PLSCR3
CCDC30 CNEP1R1 ZEB1 ULK4 DCHS1 ZNF154 DRAM1 PPP2R3A MET PDLIM5 ZNF439 MYADM SMAD5 ZNF772 TMEM158 LRRC49 RPGRIP1L MIS12 ZNF132 DPCD ZNF808 FBXL5 NRP1 APOBEC3D ZNF594
TXNL1 PALM ZNF649 VEPH1 COL4A2 FRAS1 ZNF69 ZNF585B SGO1 ZNF177 ATP10D ZBTB8A CKAP2L HNRNPH3 ZNF555 TMEM200B ROR1 TBC1D2B ATP6V1D SIRAL1 SETD2 BDNF MSANTD2 MYO10 SLC5A3
ZNF480 TRAM2-AS1 RNF34 SOCS5 BZW1 MYL12B GABPB1 RAPGEF2 SPA17 PKNOX1 RAD18 MEIS1 SMAD7 MNS1 SUGCT LUC7L SDCCAG8 FHL2 SEMA3A EXOC1 CSNK1G3 SLF2 LAMB1 FAABTP ZNF702P
YWHAEP1 CASK LOXL2 LOC389831 PLAT EFHC1 NFIX PAX8 ZNF559-ZNF177 SPON1 LRRC17 APOBEC3C LRRFIP1 SCARA3 FAM204A CNN3 ZNF611 ZFAND5 VEZF1 ZNG1F FBXL2 SERPINE1 PRKACA POLR2B AEBP1
NCOR1 AGPAT3 COPB1 CTNNAL1 ZNF616 TNFSF4 TUBB6 PARP3 DCTD PCDHGB5 APOBEC3B CCSER2 ZNF260 TTC38 ERI1 SHCBP1 C5orf24 CENPA CFAP57 MAP3K20-AS1 APOBEC3A KIAA0825 BRIP1 SMURF2 BDNF-AS
ZNF578 RESF1 TEX56P CENPBD2P SGCB ZNF714 PRPF18 QSER1 GRIK1 MED21 KNL1 DNAJB5 ABI2 LOC100507437 MT2A TPM2 DNAAF4 CKAP4 GANC ACTN1 CAP2 MAP4K4 RFLNB SEPTIN7 TMEM185B
ARPC2 POC1A DHX9 FRG1 CDCA2 PGBD3 LRRFIP2 LOC100507634 NKX3-1 IL6ST GLTP RECK TNFRSF10C TRAPPC10 FRS2 CDK2AP1 CRIP2 ZEB1-AS1 GLT8D1 TMEM256-PLSCR3 WWTR1 ZNF618 TCF12 PAFAH1B2 PXDC1
ELK3 TRIM21 ETAA1 RPS27L ASAP2 PGBD1 PAFAH1B1 CETN2 CHAF1B ADAMTS6 PLK4 GNPDA2 LINC03124 AKAP5 HOXB3 WDFY1 IGFBP7 UBASH3B IFT22 IGFBP3 XXYLT1 TP53I3 LINC00641 PPP2R5D PCDHGA10
MYBL1 PDE5A ZNF671 RRAGB RUFY2 CLCN4 DUSP1 MACF1 DYNLL1 LOC100129550 SRFBP1 APAF1 TNFRSF10B RBM43 CAPNS1 EXT1 DNMBP APLN PRKX PRSS23 ZNF658 TMEM81 PPARD CREB1 FCF1
PRICKLE2 STX2 APLF TUBA1A PIANP CTSC TCTN1 ANTXR1 ZMAT3 DOP1B ITGAV BMERB1 TIMM21 PTPN21 ZNF836 KATNBL1 TLN1 COL5A1 ELAVL1 MRPL1

Low expression (1032):
MTRNR2L2, LZTR1, LETMD1, TARS2, NECAB3, LOC100288798, ACO2, ENSA, OAZ3, ALG1L1P, CRTC2, LTAP1, METTL25B, MT-TD, ESRRA, PUSL1, PPM1F, SNORD38A, SREBF2, NDUFB2, CCDC97, LYPLA2, AGBL3, DENND4B, NBR2,
THAP7, YDJC, SLC34A3, POLR3H, SCARNA13, ZNF593, NDUFB2-AS1, NADK, MLX, ATAD3C, CBX8, DHX34, FBXW4P1, MPLKIP, NOP53, JTB, SNORD88C, LOC100506472, NME9, RNF114, APH1A, ZNF789, GGA1, PPP5D1P, STARD3,
FAM86HP, SND1, CYP2D7, TAF1L, SNORA66, MIR3615, LOC148413, LOC100131347, FAM186B, THAP3, PLXDC1, DEDD2, C19orf47, ZBTB48, ARFGEF2, MIR4691, BECN1, MRPL9, GGT1, SLC9A8, DUS1L, DNAJC11, SUZ12P1, EXOSC5, TAS1R3,
RHBDD3, GPN2, ZNF212, SETDB1, COX7A2, SPATA32, RAB4B, TSEN54, RAB4B-EGLN2, COQ8B, LRRC47, RPS19BP1, COX14, MED24, ATAD3A, MIA-RAB4B, SNORA41, SNORA16A, GUCA1B, LOC100507670, GPATCH3, NF1, SRCIN1, EIF5AL1, MRPS31,
NDUFA5, SPATA2, ZNF526, PSMG4, LAGE3P1, DDX27, ATP5IF1, PKLR, MIEN1, CNTD1, ATP6V1F, LOC100286925, SNORD43, CRACR2B, SMPD2, SLC33A2, ARF3, RUNDC1, KTN1-AS1, AURKAIP1, NNAT, ATG9B, SLC23A1, SNORA14B, C20orf144,
TMEM38B, STRN4, LARP4, TSGA13, SNORD42B, PEX10, KLHL21, AKT2, FAM86JP, C1orf159, PANK4, LINC00115, CCNC, NR6A1, ZNF574, DYNLT2, ZNF780A, PKD1L2, WASH3P, FTH1P3, SGSM3, DRD4, TMBIM6, COASY, TNPO3,
SNORD50B, STPG3, PCCB, CELF3, CCDC9, CYB5R4, MTRNR2L8, SNORD12B, TAB1, MTFP1, ATAD3B, NOC2L, AARSD1, ISG20L2, MIR3934, INTS11, NAT9, MIR1229, BRAF, TTC32, PHKG1, GPD1, EML2, MT-TR, ARNT,
RIPOR3, MAGIX, GEMIN8P4, LOC100287049, PRUNE1, GCC1, SLC25A17, STAG3L4, MYPOP, INTS7, BICDL1, MIR1304, AIFM3, TRMT61B, THOC3, ELOA, MYO15A, SNORD77, GIPR, FLVCR1-DT, PPARGC1B, SSU72, MT-CO1, COPG2, SDHB,
NSUN5P1, ANKRD10, PEX14, AHCYL2, ZAN, RAD23A, MICOS10, UQCC3, IL6R, DND1, GOSR1, EDARADD, MIR4712, TM4SF19-DYNLT2B, ELOA-AS1, BCKDHA, LOC171391, ITPKC, SLC50A1, ZNF706, TBX6, PRCC, STAC3, KLHL17, EGLN2,
GUCD1, LOC100129148, ECH1, SNU13, TXN2, PNLDC1, LOC100130331, TMEM45B, SLC1A5, ACACA, MIR3610, LOC100134822, DFFA, CERS2, PAM16, MCRS1, GSTK1, AP5Z1, HIC2, EGLN3, QPCTL, SNX27, SNORD42A, MFN2, CARD19,
ACLY, SOCS7, SMPD3, KANSL2, MCAT, CCNL2, MLLT6, CES3, ACTR3B, TCF20, ASCC2, ASH1L-AS1, CDC40, ACAD8, CLPTM1, DEPDC5, GSK3A, PSME3, SNORD63, RARS2, HCN3, FLJ44635, SNORA21, TTYH1, BCDIN3D-AS1,
ARF5, AP1B1, GPT, INTS6-AS1, MIEF1, EEF1A1, THAP7-AS1, HEXA-AS1, C1orf56, NPPA-AS1, LGALS4, SLC11A2, LOC100289230, PEX7, OXLD1, TPCN2, DGCR6L, TBP, MTHFR, PPIL2, HMGN3-AS1, UQCC1, CLCN6, MIF-AS1, ATP6V0A1,
SMDT1, MIIP, TMEM266, SNORD50A, RPL27, LEAP2, MKRN1, RPL19P12, HAX1, SAMD11, DDTL, DNAH2, APOBEC2, DDT, LENG9, TOMM40, RRP7A, WNT10B, MIR570, PSMD3, MIF, RPS12, LINC01128, WRAP73, ZNHIT3,
BICRA, SNORD1C, PIGV, BICDL3P, NLE1, WBP2, CISD3, AAMP, FAM20A, GEMIN7, C3orf49, RAD9A, RER1, SMIM5, FBXO46, UBXN11, CYP2D6, MYO19, YBX3P1, LSMEM1, LOC644961, LNX2, PITHD1, SNORA20, SDF2L1,
SLC66A1, MT-ND6, METTL23, PLEKHH3, LOC100507250, CCDC142, ZNF746, XPO4, UBN2, EZH1, GALT, SNORD102, MAP3K10, RPL19, LOC100505620, HSF4, BUD23, SLC26A6, LUC7L2, NFX1, LOC100130705, MTRNR2L1, TNFSF13B, PEX19, CLIC2,
NDUFA7, EWSR1, PICK1, ORMDL3, NPHP4, SNORA25, CYREN, LOC642846, MT-ND5, LOC400099, CAPN10, PPP5C, SMG5, ZNHIT2, PEDS1-UBE2V1, CBX4, CSF1R, SNORA4, LOC100506235, SNORD51, PPP1R35, DYNLT2B, MT-TQ, PRO0611, RETREG3,
ZDHHC23, GUSBP11, PEX16, TLCD1, EIF1, MTO1, DHRS11, UBE3D, OCLM, RSRP1, ACAP3, COX6A1, UBAC2-AS1, DMWD, SNORA27, RPRD2, TMEM222, GRID2IP, LOC100128164, ABCA7, MRPL57, L3MBTL2, NUDT14, NAPA-AS1, INO80B,
HOOK2, TEFM, C9orf152, MRPL20, TMEM238, LOC155060, ERMP1, MRM1, ADCK2, MIR4469, CHRNB2, TMBIM4, SFI1, CEBPB, MTOR, KLHL31, NPPA, ZDHHC18, MAMSTR, KAT2A, MVD, R3HDM2, AHDC1, ZFAS1, NAPRT,
EBPL, SSC4D, C1QTNF12, LOC100288778, MARS2, SF3B4, PIM3, MIR4721, ZFR2, ANKRD10-IT1, RAD51L3-RFFL, DUSP28, FERMT3, CDC42SE1, MIR1227, HPS4, HAP1, PIWIL4, ARHGEF1, ZNF576, NOL12, SLC2A11, INSIG1, TRIM11, BCKDHB,
MIR93, CRLF3, RHOT1, ZNF398, MTMR3, LOC100507501, ENGASE, TEPSIN, RAB5C, MOCS3, MTND2P28, TMC3, CCDC61, TOB2, SNORA71C, LOC100506486, RASD2, DCAF8, SNORD5, SNORA9, SNORD44, MIR4720, CORO7-PAM16, TTLL12, BRICD5,
MIR4426, TNK2, LOC100131564, ACTR3C, KIAA2013, FREY1, LOC100289561, LOC646471, LOC100129518, ULK3, TNK2-AS1, RAB26, PLIN2, RELL2, TMEM140, XRCC1, HDDC2, USE1, REX1BD, NRN1L, LHX4, SPATA2L, COA3, MTG2, ZFP36L2,
PES1, TOM1, LHX4-AS1, PHYKPL, LOC730183, RAPGEFL1, RPS27, DVL1, PNKP, SCD, MGC72080, C1orf35, TSACC, LOC100130987, ZNF786, DDIT4, PI4KA, MCRIP2, SNORA24, OGFOD2, FBXO42, SNORA75, DLEU2, UBAP2L, RHOT2,
PI4KAP2, COG3, ARHGAP9, STX12, SNORD2, TMEM80, PEDS1, MT-TL2, SLC35H1, STX3, TAF15, ARHGAP4, ABHD17A, ZGPAT, PPIL6, DDX23, NAXD, SHKBP1, SNORA5B, WNT4, TFIP11, TZMP1, KBTBD7, FUT2BP, UQCR10,
ERN1, SNORD55, STPG3-AS1, DDN, ANTKMT, VPS25, AMDHD2, DESI1, CDK13, IRF2BP1, PGAM2, CABIN1, GALNT7, SCARNA16, KCP, MIR17HG, THUMPD3-AS1, CHEK2, MPC1, HHIPL2, PPFIA3, FBXO7, NAPA, ZNF282, TEX19,
C19orf38, TOP3B, MOGS, CPTP, SNORA72, RPS19, ZNF800, UBAP2, TMEM106C, HBS1L, RSAD1, EIF2B5, TUBGCP3, SNORA5A, SPTBN4, PLEKHM1P1, ANAPC16, CROCCP2, MGC15705, SHARPIN, TMED4, PARGP1, PAFAH1B3, LOC283693, CCDC88B,
KMT2D, PLA2G6, CLYBL, DCAF12, EXOSC4, NT5DC1, LOC441242, MRPL53, MKLN1, GLI4, SURF6, CYC1, RSPH3, VDR, IDI2-AS1, PEX3, APTX, SNORD56, LRRN4CL, RPL12, AMPD3, SNORD37, PPP1R37, DNAJA3, SNORD21,
TUFM, MRPL18, CEP104, MIR4746, UBE2V1, RBM28, MROH1, SIRT7, CATSPERG, LINC-PINT, TGFBR3L, TPTE2P5, PRDX5, MTLN, DDX11, EXD3, NAXE, DDX12P, TAS2R68P, UFL1, MTRF1, NEK8, MORN1, CEP85, NOL6,
PRR19, PDCD2, RMND5B, MRPL21, PREB, RRP7BP, METTL2B, RBM26-AS1, NSUN5P2, GGNBP2, PHOSPHO2, FBXL8, DMAC2L, TMCO6, KRTCAP2, RPS6KA1, LOC644656, FLVCR1, CNBD2, IFI30, PROZ, SLC29A2, EME2, C8G, LINC01000,
PCID2, STK26, MLXIPL, B3GAT3, EOLA2, ARHGEF7, ATF1, CUL1, HDGF, CAMTA1, CHCHD10, MCEE, CEMP1, PNKD, DXO, WIPF2, PSMC3IP, SNORA17B, DHCR7, MGAT4A, RPL8, FAM120A2P, ZNF767P, SLC11A1, ADCY5,
FAM86B3P, SRRD, SOD2, SSBP1, PTPN1, RAET1K, FASN, KIFC2, ABCA15P, TROAP, TRAPPC14, SNHG21, HMGCL, PLEKHA8P1, KLHL22, TRAPPC6A, CPLANE2, PTDSS2, ZBTB17, H3-5, KCNIP2, NPIPA1, GLIPR1L1, SLC52A2, OGFRP1,
SNORD76, TSGA10, LOC100506354, UBE2J2, NDUFB6, BCDIN3D, CLCN2, CARD9, AGAP6, NDFIP2, MRPL38, CASC3, LAGE3, POTEJ, LOC100130093, HSF1, HTRA2, KDM7A, SREBF1, SFT2D1, MUL1, CUL4A, RDH13, LYG2, DGCR6,
RFFL, RGS16, POLRMT, SNORD99, LINC01311, LRP5L, SELENOO, FAM87B, EIF2D, PEX1, ELL, RPAP3, SPRYD4, CD46, JMJD4, SIGMAR1, IDI1, KMT5C, ZFAND2B, MIB2, DIPK1A, PGD, ZC3H3, NIM1K, MED1,
AKR7A2, NCAPD3, HDAC1, MYCBP2, ZNF76, TMC4, SCARB1, HNRNPF, LIG4, PTPRCAP, DHRS13, CNOT4, SLC4A9, TMEM161B, ACAT2, ZNF696, EIF3D, TMEM198, SRPK3, ADAT2, SYMPK, TJP3, UTP6, POLR2F, ORAI1,
C1orf122, RNASET2, HSCB, AFDN, PRDM12, TGDS, KPTN, ETV3, LTC4S, H19, ADGRF3, NAGLU, ABHD18, MROH6, CNP, C11orf16, RPP25L, VPS45, RARA, GLUD2, STRIP2, RFTN2, PPHLN1, SPRYD7, MT-TS2,
SDR39U1, GCH1, TRMT2A, SMA4, CRKL, REPS1, MBD6, SNORA70, HMGCS1, SPATA13, RNF146, CFAP73, QRSL1, LENG8, TMEM135, TBC1D10A, CHCHD3, SERHL, MT-TI, ABHD11, TBC1D24, TUBE1, AKAP1, COMTD1, ZBTB7B,
EOLA1-DT, MSH5-SAPCD1, CRSP8P, SDCBP2-AS1, ATP13A2, AACS, ABCC10, LOC100652894, MSI1, SNORA33, ZBTB11-AS1, ENDOG, FIGNL1, COX5B, ZNF692, MIR9-3HG, CHN2, ASIC1, MIR1281, RPS10P7, CCNT1, GSDMA, PPP1R16A, TUBG1, SELENOH,
TMEM198B, DCUN1D2, CLASRP, UPF3A, TATDN3, SNORA32, CBX7, MXRA8, CDC6, SNAP29, SLC39A1, IGSF8, MICU2, TMEM181, CDK8, LOC644936, ANGEL1, WDR55, ANKRD36, NOS3, MSH5, TEN1-CDK3, TPST2, SNORD100, PROSER1,
MSL1, TRABD, TFDP1, GCLC, SPIRE2, XBP1, ST13, WDR59, GPR180, PLAC8, UBAP1, SEMA6A, TEKT4P2, SDF4, GCAT, PTCD3, SNORD6, NDUFB9, PSPC1, DCDC2B, AATF, TMEM70, MTAP, TMEM201, ZNRD2-DT,
KCNAB2, USP45, SEC23B, DGAT2, UBIAD1, CFAP61, MYCL, STAU1, MUS81, PTGS1, PHKG2, GCN1, TMEM150A, LIG3, CCDC57, ACTL10, SNORD14A, RFNG, RPL21, PSMB3, MVK, MRPL45, FABP6, PREP, AGK,
NEAT1, STAR, CARMIL3, EP300, PRMT2IP, RCC1L, ESPN, DCPH1, GRIK5, SNHG12, NBPF3, SLC48A1, ZDHHC24, HDHD3, CIDEB, INHBE, LOC440434, NDUFAB1, SLC5A4, THSD1P1, DNAJC3-DT, MT-ATP6, DDOST, HMGN2, ATAD5,
NOP9, SYF2, NDUFV1, SNRPD3, CDK12, MRPL55, SGPP2, PMPCA, SOAT2, TMEM143, TRAF3IP3, CDHR5, NUDT22, OPA3, LOC286190, SNORA63, APOBR, SNORD1A, FIG4, SH2B1, LRRC61, PRKD2, SELENOI, CDK5RAP3, LOC284009,
PPM1E, MIR4639, SUZ12, LRRC14, DPY30, TUBG2, D2HGDH
